Organism: Macaca mulatta
Source: Gene Ontology annotations
Aspect: biological process
Evidence codes: IEA electronic annotation; ISS sequence or structural similarity

Genes annotated directly (3):
- MTSS1 (MTSS I-BAR domain containing 1): involved in, ISS
- COL4A1 (collagen type IV alpha 1 chain): involved in, IEA
- PKD2 (polycystin 2, transient receptor potential cation channel): involved in, IEA

Further genes annotated to more specific terms (27):
- BMP4 (bone morphogenetic protein 4)
- FGF1 (fibroblast growth factor 1)
- FGF2 (fibroblast growth factor 2)
- FOXD1 (forkhead box D1)
- GATA3 (GATA binding protein 3)
- GREM1 (gremlin 1, DAN family BMP antagonist)
- HES1 (hes family bHLH transcription factor 1)
- HES5 (hes family bHLH transcription factor 5)
- HS3ST3A1 (heparan sulfate-glucosamine 3-sulfotransferase 3A1)
- IRX1 (iroquois homeobox 1)
- IRX2 (iroquois homeobox 2)
- IRX3 (iroquois homeobox 3)
- KIF26B (kinesin family member 26B)
- KLHL3 (kelch like family member 3)
- LGR4 (leucine rich repeat containing G protein-coupled receptor 4)
- LHX1 (LIM homeobox 1)
- LOC114673061
- NOG (noggin)
- OSR1 (odd-skipped related transcription factor 1)
- PAX2 (paired box 2)
- PAX8 (paired box 8)
- PKD1 (polycystin 1, transient receptor potential channel interacting)
- SIX1 (SIX homeobox 1)
- SOX9 (SRY-box transcription factor 9)
- WNK4 (WNK lysine deficient protein kinase 4)
- WNT11 (Wnt family member 11)
- WT1 (WT1 transcription factor)

GO term: renal tubule morphogenesis
The process in which the renal tubule is generated by specification of cell fate, through the maintenance of cell polarity, regulated cell proliferation and morphogenetic cell rearrangements, shape changes and growth. A renal tubule is a tube that filters, re-absorbs and secretes substances to rid an organism of waste and to play a role in fluid homeostasis.
Identifier: GO:0061333
Parent terms: is a epithelial tube morphogenesis; part of renal tubule development
Child terms with annotated genes: nephron tubule morphogenesis (28); epithelial cell proliferation involved in renal tubule morphogenesis (1)
